Organism: Homo sapiens
Source: ChEA3 tissue library, osteoblast
Content: genes co-expressed with the factor in samples of this tissue

Co-expressed genes (300):
ANKRD13B, CRTC3, MUM1, BAHCC1, FAM110B, OLFML3, PDGFRB, CTSD, CCDC97, FBXL7, PDZRN3, HS6ST1, EFNB1, EPHX1, SH3RF3, PRRX1, TIMP2, LURAP1L, RARG, PLPP3, RADIL, ZNF521, TMEM43, BOC, IL18R1,
PCDHGB7, DAB2IP, KLF13, CTBP2, SLC5A9, AUTS2, RCC1L, CREBBP, GLIS2, HDAC4, CHRD, SOX6, SLIT3, ANKS6, PHC1, SULF2, PODN, AKNA, TNRC6C, ATP8B2, TGFB3, SLC27A3, SIK2, COL1A1, R3HDM2,
OLFML1, PTN, DCN, CTDSP2, ARID1B, GAS1, FGFR2, ZCCHC24, LRP3, SHISAL1, ARHGAP21, SESTD1, NFIX, PHF2, RAB3IL1, ZNF592, EYA2, RP11-266L9.6, IGF1, CNOT12, DLG5, VEGFD, SLC35E2B, JDP2, S100P,
PACS2, FNDC1, NID1, NEK9, SNX21, ZMIZ1, IRX5, KANSL3, TTC28, SKI, KAZN, AFF2, NFE2L2, RNASEL, PCDHGC3, SP1, CAMKK2, SEMA3B, TNS2, OLFML2A, TSPAN11, GLI3, SCML2P2, MAN1A1, DTX4,
VWA5A, PTPRG, MDFIC, DLX5, FAT4, LHFPL6, ALX3, CNTNAP2, GPR161, POGK, PLXNA4, RP11-157J24.1, STK24, SMTNL2, WDR19, MYO5B, GTF2IRD1, IL18RAP, RFX2, OTUD7A, USP25, IGFBP4, C5, PRX, MED13L,
SFSWAP, SRGAP2, COL12A1, WASF2, TMEM100, KCNMB2, ZDHHC1, CYBRD1, CMKLR1, GREM2, JOSD1, ZNF664, MTSS2, ANO8, KIAA1217, SKOR1, TMEM119, LDB2, PAX1, RNH1, FYCO1, FLRT3, GLCCI1, CIC, THPO,
DDAH2, IQCE, INO80, CALHM2, FLRT2, DOK6, IL11RA, ZSCAN29, ASAP3, FAM120A, IVNS1ABP, TFAP2E, IFT140, CEP68, LEPR, AXIN1, LAMP1, SYNDIG1, TRABD2B, HSPG2, LRP1, NUMBL, CRISPLD2, KLHL13, HDAC5,
IFT38, SNX19, PMP22, RP11-266L9.3, CXXC5, UBTF, WASF1, SETBP1, PLXNA1, DPP3P2, ZNF621, SPECC1L, ZNF501, SLC23A2, EYA4, FGF7, ZC3H12B, FYRD1, TEX22, PRDM2, IQCN, ZHX2, KCND3, CPT1A, AC240274.1,
KLF4, ZIC1, PRRC2B, CARD8, ANK2, ATP5PBP5, TUB, PLAC9, CYTH3, ZNF608, ZNF503, RHOBTB2, SLC8B1, NOD1, FAM53B, DLX6, FMOD, MKX, ERBB2, MAP3K3, C11orf87, LAMP5, MAF, LAMB2, FEZ1,
CRAMP1, PKDCC, RP11-295K3.1, SARM1, ASLP1, ARNT, BACH2, HGSNAT, CROCC, SLC12A1, RP11-452D12.1, C1QTNF6, RANBP9, DLG3, HEMK2, FGF17, PIGT, C1S, RP11-106M3.2, ST6GALNAC2, RAB7B, NFATC1, SUSD6, KIAA1614, CPZ,
THBS2, PCDHB7, FZD1, ABCC1, LRRC75B, PABIR1, INSRR, NPRL3, FGD1, KAT14, RAF1, SLC1A7, CELF6, SH3PXD2B, PALM2AKAP2, ZNF783, ZFTA, GPR20, CACNA1C, GNAL, ZNF214, METAP1D, LRRC8D, OR2A7, PTGER4,
KLHL42, UNC5D, FBXW2, FOXC1, ZIC4, SLIT2, ADAMTS10, BRD3, RBM15B, TBC1D14, ELFN1, IGFBP5, CBFA2T2, APP, SLC25A27, GMDS, GALNT16, ANKRD23, DENND4B, CCNI, TCF7L2, ALCAM, ENTPD2, LAMA4, ZNF532

Transcription factor: POU6F1 (POU class 6 homeobox 1)
